# dendritic tree

Organism: Xenopus tropicalis
Source: Gene Ontology annotations
Aspect: cellular component
Evidence codes: ISS sequence or structural similarity

The entire complement of dendrites for a neuron, consisting of each primary dendrite and all its branches.

Genes annotated directly (1):
- elovl5 (ELOVL fatty acid elongase 5): located in, ISS

Further genes annotated to more specific terms (230):
grid1, LOC101734770, myo1d, neurl1, ophn1, gabra2, gria4, LOC116411749, kcnc2, ngdn, gabra6, cobl, gabra5, LOC116411747, bcr, abhd17c, gria1, strn3, dbn1, epha2, cyp46a1.3, rgs8, hrh4.f1, apba2, cyp46a1.6,
elavl4, palm, hrh4.f6, LOC100494929, ephb4, sez6, atp6ap2, pdlim4, kcnc1, shisa9, map1b, mark1, htr2a, clstn1, sarm1, grik5l, epha5, brinp1, hrh4.g1, gpm6a, epha3, shank3, lamp5, LOC100497949, gria3,
casc3, strn, hrh4.f2, kndc1, glra1, trak1, shisa6, brinp2, rufy3, kcna4, hcn2, gabrg3, apba1, cnih3, LOC100488704, LOC100496115, comt, htr1e, kif21a, htr2b, adcy8, smo, oprm1, cttnbp2, mark3,
samd4b, hrh4.e1, LOC116411748, pi4k2a, thy1, map1a, grm2, sgce, ubxn2a, homer3, homer2, abitram, kcnb2, gabbr1, cript, mpdz, clstn2, LOC100135405, sorcs2, clcn2, nr1d1, pcdh8l, tmem266, LOC100494476, gigyf2,
rhoa, palmd, kcnd1, hrh1, shank2, calb2, prkcg, syndig1, grid2, lzts3, phaf1, pten, ephb3, prss12, kcnd2, dhx36, snx14, ppp1r9a, farp1, n4bp3, cyp46a1.2, kcnk7, fmr1, cpeb3, amigo1,
nsg1, slc5a7, adora1, lrfn3, chrm4, npff, lrp2, adora3, adora3.2, uri1, epha7, chrm3, trim9, trpv1, LOC116411746, hcn1, calb1, abhd17a, cacna1c, samd4a, comt.2, shisa8, map1s, glrb, LOC108645842,
gabra1, epha6, pcdh8, rph3a, gper1, dagla, kcna1, ntrk2, kif21b, brinp3, ephb2, hcn4, dner, kcnd3, alcam, abhd17b, als2, grm1, spg11, frmpd4, htt, sorbs2, htr1f, trak2, kcnc4,
hrh4.f7, pcdh8.2, chrm2, gopc, shisa7, tenm2, bace1, hap1, LOC100489755, cyp46a1.4, il1rapl1, LOC100497714, hrh4.f5, hrh4.d1, kcnk1, asic1, mapk8ip3, apba3, nos1, scgn, cyp46a1, hrh4.g3, mark4, shank1, gphn,
fbxl7, htr2c, chrm5, epha4, htr6, arhgap44, lzts1, hrh2, gabra3, cttn, grm5, homer1, adgrb1, ppp1r9al, epha8, abr, zng1a, kcnb1, kcna2, mark2, gabrg2, ephb1, XB1010847 [provisional], chrm1, magi2,
ppp1r9b, tanc2, dbnl, kcnk6, gria2

Identifier: GO:0097447
Parent terms: is a neuron projection; part of somatodendritic compartment
Child terms with annotated genes: dendrite (231)
